Organism: Homo sapiens
Source: RegNetwork

Targets (2):
- CDK9 (cyclin dependent kinase 9)
- SNAI1 (snail family transcriptional repressor 1)

Regulator: CTDSPL (CTD small phosphatase like)
